Gene list: associative learning (GO:0008306)
Species: Caenorhabditis elegans
Database: WormEnrichr library GO Biological Process AutoRIF
Set type: genes linked to the term through PubMed papers that mention both

Genes (50):
- add-1 (Adducin-related protein 1;Class II aldolase/adducin N-terminal domain-containing protein)
- age-1 (Phosphatidylinositol 3-kinase age-1)
- agef-1 (SEC7 domain-containing protein)
- arr-1 (Beta-arrestin arr-1)
- arx-1 (Actin-related protein 3)
- arx-2 (Actin-related protein 2)
- arx-3 (Actin-related protein 2/3 complex subunit)
- asic-1 (Degenerin-like protein asic-1)
- casy-1 (Calsyntenin C-terminal domain-containing protein;Secreted calsyntenin-1)
- cmk-1 (Calcium/calmodulin-dependent protein kinase type 1)
- daao-1 (D-amino-acid oxidase)
- daf-11 (Receptor-type guanylate cyclase daf-11;guanylate cyclase)
- daf-16 (Forkhead box protein O)
- daf-2 (Insulin-like receptor subunit beta;Protein kinase domain-containing protein;receptor protein-tyrosine kinase)
- dop-2 (Dopamine receptor 2)
- dpy-18 (Prolyl 4-hydroxylase subunit alpha-1)
- egl-4 (cGMP-dependent protein kinase;cGMP-dependent protein kinase egl-4)
- F46C5.9 (WD_REPEATS_REGION domain-containing protein)
- gap-1 (C2 domain-containing protein;GTPase Activating Protein family;Ras GTPase-activating protein gap-1)
- gap-2 (Ras GTPase-activating protein gap-2)
- gap-3 (Ras-GAP domain-containing protein;SH2 domain-containing protein)
- gcy-28 (Receptor-type guanylate cyclase gcy-28)
- glr-1 (Glutamate receptor 1)
- gpa-14 (Guanine nucleotide-binding protein alpha-14 subunit)
- gpc-1 (Guanine nucleotide-binding protein subunit gamma)
- hsp-16.1 (Heat shock protein Hsp-16.1/Hsp-16.11)
- hsp-16.2 (Heat shock protein hsp-16.2;SHSP domain-containing protein)
- let-60 (Ras protein let-60)
- mgl-2 (G-protein coupled receptors family 3 profile domain-containing protein)
- nep-4 (Peptidase M13 C-terminal domain-containing protein)
- nmr-1 (LITAF domain-containing protein)
- nmr-2 (Ionotropic glutamate receptor C-terminal domain-containing protein;PBPe domain-containing protein)
- nsy-1 (Mitogen-activated protein kinase kinase kinase nsy-1;mitogen-activated protein kinase kinase kinase)
- odr-1 (guanylate cyclase)
- odr-3 (Guanine nucleotide-binding protein alpha-17 subunit)
- ogt-1 (UDP-N-acetylglucosamine--peptide N-acetylglucosaminyltransferase;protein O-GlcNAc transferase)
- osm-9 (Ion transport domain-containing protein)
- oxi-1 (Ubiquitin-protein ligase E3B)
- phy-2 (Prolyl 4-hydroxylase subunit alpha-2)
- pkc-2 (Protein kinase C;Protein kinase C-like 2)
- rict-1 (RICTOR_N domain-containing protein;Rapamycin-insensitive companion of mTOR domain-containing protein)
- rsks-1 (Ribosomal protein S6 kinase beta)
- ser-1 (G-protein coupled receptors family 1 profile domain-containing protein)
- ser-4 (G-protein coupled receptors family 1 profile domain-containing protein)
- sgk-1 (Serine/threonine-protein kinase sgk-1)
- sinh-1 (Stress-activated map kinase-interacting protein 1 homolog)
- tax-6 (Serine/threonine-protein phosphatase 2B catalytic subunit)
- tbc-16 (Rab-GAP TBC domain-containing protein)
- unc-3 (Transcription factor unc-3)
- Y39G8C.2 (Protein kinase domain-containing protein)
